microRNA set: Fyn
Species: Mus musculus
Database: miEAA, NPInter mature

microRNAs (4):
mmu-miR-1904 mmu-miR-3099-3p mmu-miR-218-2-3p mmu-miR-673-3p
